# abnormal circulating serum amyloid protein level

Organism: Mus musculus
Source: Mouse Genome Informatics, Mammalian Phenotype annotations of single-gene genotypes

deviation from the normal blood levels of an acute-phase reaction protein that is a precursor to amyloid A protein; it is present in very high levels during acute inflammatory episodes, and is present in low concentrations in normal sera, but is found at higher concentrations in sera of older persons and in patients with amyloidosis

Genes whose perturbation gives this phenotype (2):
- Il6ra (interleukin 6 receptor, alpha): Il6ra<tm1.1(IL6R)Csk>/Il6ra<tm1.1(IL6R)Csk> PMID:23378927
- Ptger4 (prostaglandin E receptor 4 (subtype EP4)): Ptger4<tm1Bhk>/Ptger4<tm1Bhk> PMID:12208866

Further genes annotated to more specific terms (7):
Creb3l3, Gpr21, Il1r1, Il1rn, Lif, Ptpn6, Saa3

Identifier: MP:0010214
Synonyms: abnormal SAA protein level; abnormal Serum Amyloid A Protein level
Parent terms: is a abnormal circulating protein level; is a abnormal acute phase protein level
Child terms with annotated genes: decreased circulating serum amyloid protein level (4); increased circulating serum amyloid protein level (3)
